Phenotype: decreased macrophage cytokine production
Species: Mus musculus
Database: Mouse Genome Informatics, Mammalian Phenotype annotations of single-gene genotypes
Description: reduced production of macrophage-derived cytokine(s) due to biosynthesis or secretion following a cellular stimulus, resulting in an decrease in its intracellular or extracellular levels
Identifier: MP:0011079
Parent terms: is a abnormal macrophage cytokine production

Genes whose perturbation gives this phenotype (15):
- Abhd16a (abhydrolase domain containing 16A): Abhd16a<tm1a(EUCOMM)Wtsi>/Abhd16a<tm1a(EUCOMM)Wtsi> PMID:25580854
- Btbd8 (BTB domain containing 8): Btbd8<em1Lych>/Btbd8<em1Lych> PMID:38558797
- Ccr6 (C-C motif chemokine receptor 6): Ccr6<tm1Lira>/Ccr6<tm1Lira> PMID:17694574
- Cln3 (CLN3 lysosomal/endosomal transmembrane protein, battenin): Cln3<tm1Nbm>/Cln3<tm1Nbm> PMID:27101989
- Map3k8 (mitogen-activated protein kinase kinase kinase 8): Map3k8<m3Btlr>/Map3k8<m3Btlr>; Map3k8<m3Btlr>/Map3k8<+>
- Mcam (melanoma cell adhesion molecule): Mcam<tm1Lex>/Mcam<tm1Lex> PMID:23256918
- Setd4 (SET domain containing 4): Setd4<tm1b(KOMP)Wtsi>/Setd4<tm1b(KOMP)Wtsi> PMID:31376731
- Snx8 (sorting nexin 8): Snx8<tm1Hbsh>/Snx8<tm1Hbsh> PMID:29180417
- Ticam1 (TIR domain containing adaptor molecule 1): Ticam1<Lps2>/Ticam1<Lps2> PMID:12872135; Ticam1<tm1Aki>/Ticam1<tm1Aki> PMID:17312165; Ticam1<M2Btlr>/Ticam1<M2Btlr>; 1 more
- Tlr2 (toll-like receptor 2): Tlr2<tm1Kir>/Tlr2<tm1Kir> PMID:11751980
- Tlr3 (toll-like receptor 3): Tlr3<M1Btlr>/Tlr3<M1Btlr>; Tlr3<M1Btlr>/Tlr3<+>
- Tlr4 (toll-like receptor 4): Tlr4<lps-4Btlr>/Tlr4<lps-4Btlr>; Tlr4<lps-4Btlr>/Tlr4<+>; Tlr4<lps-5Btlr>/Tlr4<lps-5Btlr>; 6 more
- Tnf (tumor necrosis factor): Tnf<M2Btlr>/Tnf<+>
- Trim35 (tripartite motif-containing 35): Trim35<em1Smoc>/Trim35<em1Smoc> PMID:32562145
- Xaf1 (XIAP associated factor 1): Xaf1<em2.1Cya>/Xaf1<em2.1Cya> PMID:37595039
